microRNA set: GO0005068 transmembrane receptor protein tyrosine kinase adaptor activity
Species: Rattus norvegicus
Database: miEAA, miRWalk GO mature

microRNAs (1):
- rno-miR-144-3p
